Organism: Homo sapiens
Source: Harmonizome dataset Pathway Commons Protein-Protein Interactions
Set type: interacting protein
Association: protein-protein associations from low-throughput or high-throughput protein-protein interaction data
Measurement: association by data aggregation

Genes (1):
NR5A1

Set: TBX19
T-box 19. This gene is a member of a phylogenetically conserved family of genes that share a common DNA-binding domain, the T-box. T-box genes encode transcription factors involved in the regulation of developmental processes. Mutations in this gene were found in patients with isolated deficiency of pituitary POMC-derived ACTH, suggesting an essential role for this gene in differentiation of the pituitary POMC lineage. ACTH deficiency is characterized by adrenal insufficiency symptoms such as weight loss, lack of appetite (anorexia), weakness, nausea, vomiting, and low blood pressure. [provided by RefSeq, Jul 2008] (NCBI Entrez Gene Database, 9095)
Link: http://www.ncbi.nlm.nih.gov/gene/9095
